ICD10:F84
Homo sapiens, DISEASES (Jensen lab), knowledge channel; confidence from 1 to 5

Genes annotated directly: confidence 5, MedlinePlus (40):
DYRK1A, KCNQ3, NRXN1, CACNA1H, RPL10, SHANK2, SCN2A, CHD2, CNTN4, SYN1, ANK2, KATNAL2, UBE3A, TMLHE, KDM5A, ASXL3, CTNND2, RELN, EIF4E, SHANK3, SYNGAP1, TBR1, SYN2, GRIN2B, CHD8,
KCNQ5, ASH1L, CNTNAP2, MECP2, KDM5B, PTCHD1, PTEN, ADNP, NLGN1, MYT1L, ARID1B, DSCAM, POGZ, NLGN3, GABRB3
